Organism: Homo sapiens
Source: Harmonizome dataset GO Molecular Function Annotations 2023
Set type: molecular function
Association: gene-molecular function associations from curated gene annotations
Measurement: association by literature curation

Genes (19):
CLCA4, ANO4, NMUR2, ANO10, ANO9, ANO3, CLCA2, TTYH1, ANO2, OCA2, ANO7, CLCA1, TTYH2, ANO6, BEST1, TTYH3, ANO1, ANO5, ANO8

Gene set: intracellular chloride channel activity
Link: http://amigo.geneontology.org/amigo/term/GO:0061778
